18565887-TableA6
Homo sapiens, Harmonizome dataset GeneSigDB Published Gene Signatures

Study: PMID:18565887
Link: http://genesigdb.org/genesigdb/signaturedetail.jsp?signatureId=18565887-TableA6
Set type: PubMedID
Association: gene-PubMedID associations by PubMedID of publication reporting gene signature
Measurement: association by data aggregation

Genes (21):
AGAP2, ATP23, AVIL, B4GALNT1, CDH1, CDK4, CPM, CTDSP2, CYP27B1, DTX3, EEF1AKMT3, KANSL1, MARCHF9, MDM2, METTL1, NUP107, OS9, RGS8, SLC26A10P, TSFM, TSPAN31
